Organism: Dictyostelium discoideum
Source: Gene Ontology annotations
Aspect: molecular function
Evidence codes: IBA biological aspect of ancestor

Genes annotated directly (1):
- DDB_G0291003 (hypothetical protein): enables, IBA

GO term: ubiquitin-modified protein reader activity
A molecular adaptor recognizes and binds a target protein containing a ubiquitination modification and brings the target protein into contact with another protein to allow those proteins to function in a coordinated way.
Identifier: GO:0140036
Synonyms: ubiquitin-dependent protein binding
Parent terms: is a ubiquitin-like protein reader activity
